Organism: Mus musculus
Source: Mouse Genome Informatics, Mammalian Phenotype annotations of single-gene genotypes
Further genes annotated only to more specific terms: 1008

Genes whose perturbation gives this phenotype (2):
- Stk11 (serine/threonine kinase 11): Stk11<tm1.1Mlfr>/Stk11<+> PMID:16357136
- Sptbn1 (spectrin beta, non-erythrocytic 1): Sptbn1<tm1Mish>/Sptbn1<+> PMID:20739274

Phenotype: visceromegaly
abnormal enlargement of the internal organs in the abdomen, including liver, spleen, stomach, kidneys, or pancreas
Identifier: MP:0013328
Synonyms: enlarged viscera; splanchnomegaly
Parent terms: is a organomegaly
Child terms with annotated genes: enlarged liver (252); enlarged spleen (845); enlarged gallbladder (25)
